# SMAD2 (SMAD family member 2) (part 3 of 4)

Organism: Homo sapiens
Source: TFLink, small- and large-scale evidence

Targets, continued:
MSANTD2, MSANTD3, MSANTD4, MSC, MSGN1, MSH2, MSH3, MSH4, MSH5, MSH6, MSI1, MSI2, MSL1, MSL2, MSL3, MSMB, MSMO1, MSMP, MSN, MSRA, MSRB1, MSRB2, MSRB3, MST1, MST1R,
MSTO1, MSX1, MSX2, MT-ATP6, MT-ATP8, MT-CO1, MT-CO3, MT-CYB, MT-ND3, MT-ND6, MT1E, MT1F, MT1G, MT1M, MT1X, MT2A, MTA1, MTA2, MTA3, MTAP, MTARC1, MTARC2, MTBP, MTCH1, MTCH2,
MTCL1, MTCL2, MTCL3, MTCP1, MTDH, MTERF1, MTERF2, MTERF3, MTERF4, MTF1, MTF2, MTFMT, MTFP1, MTFR1, MTFR1L, MTFR2, MTG1, MTG2, MTHFD1, MTHFD1L, MTHFD2, MTHFD2L, MTHFR, MTHFS, MTHFSD,
MTIF2, MTIF3, MTLN, MTM1, MTMR1, MTMR10, MTMR11, MTMR12, MTMR14, MTMR2, MTMR3, MTMR4, MTMR7, MTMR8, MTMR9, MTNAP1, MTNR1A, MTO1, MTOR, MTPAP, MTPN, MTR, MTRES1, MTREX, MTRF1,
MTRF1L, MTRFR, MTRNR2L12, MTRNR2L8, MTRR, MTSS1, MTSS2, MTTP, MTURN, MTUS1, MTUS2, MTX1, MTX2, MTX3, MUC1, MUC19, MUC4, MUL1, MUS81, MUSK, MUTYH, MVB12A, MVB12B, MVD, MVK,
MX1, MX2, MXD1, MXD3, MXD4, MXI1, MXRA5, MXRA7, MXRA8, MYADM, MYB, MYBBP1A, MYBL1, MYBL2, MYBPHL, MYC, MYCBP, MYCBP2, MYCBPAP, MYCL, MYCN, MYD88, MYDGF, MYEF2, MYEOV,
MYF5, MYG1, MYH10, MYH11, MYH14, MYH9, MYL11, MYL12A, MYL12B, MYL3, MYL4, MYL5, MYL6, MYL6B, MYL7, MYL9, MYLIP, MYLK, MYLK3, MYMK, MYNN, MYO10, MYO15A, MYO15B, MYO16,
MYO18A, MYO19, MYO1A, MYO1B, MYO1C, MYO1D, MYO1E, MYO3A, MYO3B, MYO5A, MYO5B, MYO5C, MYO6, MYO7A, MYO7B, MYO9A, MYO9B, MYOCD, MYOF, MYOM1, MYOM2, MYORG, MYOZ3, MYPOP, MYRF,
MYRFL, MYSM1, MYT1, MYT1L, MYZAP, MZB1, MZF1, MZT1, MZT2A, MZT2B, N4BP1, N4BP2, N4BP2L1, N4BP2L2, N4BP3, NAA10, NAA15, NAA16, NAA20, NAA25, NAA30, NAA35, NAA38, NAA40, NAA50,
NAA60, NAA80, NAAA, NAALAD2, NAALADL2, NAB1, NAB2, NABP1, NABP2, NACA, NACC2, NADK, NADK2, NADSYN1, NAE1, NAF1, NAGA, NAGK, NAGLU, NAGPA, NAGS, NAIF1, NALCN, NALF1, NALF2,
NAMPT, NANOG, NANOS1, NANOS3, NANP, NANS, NAP1L1, NAP1L2, NAP1L3, NAP1L4, NAPA, NAPB, NAPEPLD, NAPG, NAPRT, NARF, NARS1, NARS2, NASP, NAT1, NAT10, NAT14, NAT16, NAT2, NAT9,
NATD1, NAV1, NAV2, NAXD, NAXE, NBAS, NBDY, NBEA, NBEAL1, NBEAL2, NBL1, NBN, NBPF1, NBPF11, NBPF12, NBPF14, NBPF15, NBPF19, NBPF3, NBPF9, NBR1, NCALD, NCAM1, NCAM2, NCAPD2,
NCAPD3, NCAPG, NCAPG2, NCAPH, NCAPH2, NCBP1, NCBP2, NCBP2AS2, NCBP2L, NCBP3, NCCRP1, NCDN, NCEH1, NCF2, NCK1, NCK2, NCKAP1, NCKAP5, NCKAP5L, NCKIPSD, NCLN, NCMAP, NCOA1, NCOA2, NCOA3,
NCOA4, NCOA5, NCOA6, NCOA7, NCOR1, NCOR2, NCR3LG1, NCS1, NCSTN, NDC1, NDC80, NDE1, NDEL1, NDFIP1, NDFIP2, NDNF, NDOR1, NDRG1, NDRG2, NDRG3, NDRG4, NDST1, NDST2, NDST3, NDST4,
NDUFA1, NDUFA10, NDUFA11, NDUFA12, NDUFA13, NDUFA2, NDUFA3, NDUFA5, NDUFA6, NDUFA7, NDUFA8, NDUFA9, NDUFAB1, NDUFAF1, NDUFAF2, NDUFAF3, NDUFAF4, NDUFAF5, NDUFAF6, NDUFAF7, NDUFAF8, NDUFB1, NDUFB10, NDUFB11, NDUFB2,
NDUFB3, NDUFB4, NDUFB5, NDUFB6, NDUFB7, NDUFB8, NDUFB9, NDUFC1, NDUFC2, NDUFC2-KCTD14, NDUFS1, NDUFS2, NDUFS3, NDUFS4, NDUFS5, NDUFS6, NDUFS7, NDUFS8, NDUFV1, NDUFV2, NDUFV3, NEB, NEBL, NECAB1, NECAB2,
NECAB3, NECAP1, NECAP2, NECTIN1, NECTIN2, NECTIN3, NECTIN4, NEDD1, NEDD4, NEDD4L, NEDD8, NEDD8-MDP1, NEDD9, NEFH, NEFL, NEFM, NEGR1, NEIL1, NEIL2, NEIL3, NEK1, NEK10, NEK11, NEK2, NEK3,
NEK4, NEK5, NEK6, NEK7, NEK8, NEK9, NELFA, NELFB, NELFCD, NELFE, NELL1, NELL2, NEMF, NEMP1, NEMP2, NENF, NEO1, NES, NET1, NETO1, NETO2, NEU1, NEU3, NEURL1B, NEURL2,
NEURL3, NEURL4, NEUROD1, NEUROD4, NEUROG1, NEUROG2, NEUROG3, NEXN, NF1, NF2, NFASC, NFAT5, NFATC1, NFATC2, NFATC2IP, NFATC3, NFATC4, NFE2, NFE2L1, NFE2L2, NFE2L3, NFIA, NFIB, NFIC, NFIL3,
NFIX, NFKB1, NFKB2, NFKBIA, NFKBIB, NFKBID, NFKBIE, NFKBIL1, NFKBIZ, NFRKB, NFS1, NFU1, NFX1, NFXL1, NFYA, NFYB, NFYC, NGDN, NGEF, NGFR, NGLY1, NGRN, NHEJ1, NHERF1, NHERF2,
NHLRC1, NHLRC3, NHP2, NHS, NHSL1, NHSL2, NHSL3, NIBAN1, NIBAN2, NIBAN3, NICN1, NICOL1, NID1, NID2, NIF3L1, NIFK, NIM1K, NIN, NINJ1, NINL, NIP7, NIPA1, NIPA2, NIPAL1, NIPAL2,
NIPAL3, NIPAL4, NIPBL, NIPSNAP1, NIPSNAP2, NIPSNAP3A, NIPSNAP3B, NISCH, NIT1, NIT2, NKAIN1, NKAIN2, NKAIN4, NKAP, NKAPD1, NKD1, NKIRAS1, NKIRAS2, NKPD1, NKRF, NKTR, NKX1-1, NKX1-2, NKX2-1, NKX2-2,
NKX2-3, NKX2-5, NKX2-6, NKX3-1, NKX3-2, NKX6-1, NKX6-2, NLE1, NLGN1, NLGN2, NLGN3, NLGN4X, NLGN4Y, NLK, NLN, NLRC5, NLRP1, NLRP12, NLRP14, NLRP2, NLRP6, NLRP7, NLRX1, NMB, NMD3,
NME1, NME2, NME4, NME5, NME6, NME7, NME9, NMNAT1, NMNAT2, NMNAT3, NMRAL1, NMRK1, NMRK2, NMT1, NMT2, NMU, NMUR1, NNMT, NNT, NOA1, NOAZFP, NOB1, NOC2L, NOC3L, NOC4L,
NOCT, NOD1, NOD2, NODAL, NOG, NOL10, NOL11, NOL12, NOL3, NOL4, NOL4L, NOL6, NOL7, NOL8, NOL9, NOLC1, NOM1, NOMO1, NOMO2, NONO, NOP10, NOP14, NOP16, NOP2, NOP53,
NOP56, NOP58, NOP9, NOPCHAP1, NOS1AP, NOS3, NOSIP, NOTCH1, NOTCH2, NOTCH2NLA, NOTCH4, NOTUM, NOVA1, NOX4, NOX5, NOXA1, NOXO1, NPAS1, NPAS2, NPAS3, NPAS4, NPAT, NPC1, NPC2, NPDC1,
NPEPL1, NPEPPS, NPFFR1, NPFFR2, NPHP1, NPHP3, NPHP4, NPHS1, NPIPB2, NPL, NPLOC4, NPM1, NPM2, NPM3, NPNT, NPPB, NPPC, NPR3, NPRL2, NPRL3, NPTN, NPTX1, NPTX2, NPTXR, NPVF,
NPW, NPY, NPY1R, NPY2R, NQO1, NQO2, NR0B1, NR0B2, NR1D1, NR1D2, NR1H2, NR1H3, NR2C1, NR2C2, NR2C2AP, NR2E1, NR2F1, NR2F2, NR2F6, NR3C1, NR3C2, NR4A1, NR4A2, NR4A3, NR6A1,
NRARP, NRBF2, NRBP1, NRBP2, NRCAM, NRDC, NRDE2, NREP, NRF1, NRG2, NRG3, NRG4, NRGN, NRIP1, NRIP3, NRL, NRM, NRN1, NRN1L, NRP1, NRP2, NRROS, NRSN1, NRSN2, NRXN1,
NRXN2, NRXN3, NSA2, NSD1, NSD2, NSD3, NSDHL, NSFL1C, NSG1, NSG2, NSL1, NSMAF, NSMCE1, NSMCE2, NSMCE3, NSMCE4A, NSMF, NSRP1, NSUN2, NSUN3, NSUN4, NSUN5, NSUN6, NSUN7, NT5C,
NT5C1A, NT5C1B, NT5C2, NT5C3A, NT5C3B, NT5DC1, NT5DC2, NT5DC3, NT5E, NT5M, NTAN1, NTAQ1, NTF3, NTHL1, NTM, NTMT1, NTMT2, NTN1, NTN4, NTNG1, NTNG2, NTPCR, NTRK2, NTRK3, NTSR1,
NUAK1, NUAK2, NUB1, NUBP1, NUBP2, NUBPL, NUCB1, NUCB2, NUCKS1, NUCLEOLIN, NUDC, NUDCD1, NUDCD2, NUDCD3, NUDT1, NUDT10, NUDT11, NUDT12, NUDT13, NUDT15, NUDT16, NUDT16L1, NUDT17, NUDT18, NUDT19,
NUDT2, NUDT21, NUDT22, NUDT3, NUDT4, NUDT4B, NUDT5, NUDT6, NUDT7, NUDT8, NUDT9, NUF2, NUFIP1, NUFIP2, NUMA1, NUMB, NUMBL, NUP107, NUP133, NUP153, NUP155, NUP160, NUP188, NUP205, NUP210,
NUP210L, NUP214, NUP35, NUP37, NUP42, NUP43, NUP50, NUP54, NUP58, NUP62, NUP62CL, NUP85, NUP88, NUP93, NUP98, NUPR1, NUS1, NUSAP1, NUTF2, NUTM1, NVL, NWD2, NXF1, NXN, NXNL2,
NXPE1, NXPE3, NXPH3, NXPH4, NXT1, NXT2, NYAP1, NYNRIN, OAF, OARD1, OAS3, OASL, OAT, OAZ1, OAZ2, OAZ3, OBI1, OBSCN-AS1, OBSL1, OCA2, OCC1, OCEL1, OCIAD1, OCIAD2, OCLN,
OCRL, ODAD1, ODAD2, ODAD3, ODAD4, ODC1, ODF2, ODF2L, ODF4, ODR4, OFD1, OGA, OGDH, OGDHL, OGFOD1, OGFOD2, OGFOD3, OGFR, OGFRL1, OGG1, OGT, OIP5, OLA1, OLFM1, OLFM2,
OLFM3, OLFML2B, OLFML3, OLIG1, OLIG2, OLIG3, OLR1, OMA1, ONECUT1, ONECUT2, OPA1, OPA3, OPCML, OPHN1, OPLAH, OPN3, OPRD1, OPRK1, OPRL1, OPTN, OR13C2, OR51B5, OR51M1, ORAI1, ORAI2,
ORAI3, ORC1, ORC2, ORC3, ORC4, ORC5, ORC6, ORMDL1, ORMDL2, ORMDL3, OS9, OSBP, OSBP2, OSBPL10, OSBPL11, OSBPL1A, OSBPL2, OSBPL3, OSBPL5, OSBPL6, OSBPL7, OSBPL8, OSBPL9, OSCAR, OSCP1,
OSER1, OSGEP, OSGEPL1, OSGIN1, OSGIN2, OSMR, OSR2, OST4, OSTC, OSTF1, OSTM1, OTOG, OTOP1, OTOR, OTP, OTUB1, OTUB2, OTUD1, OTUD3, OTUD4, OTUD5, OTUD6B, OTUD7A, OTUD7B, OTULIN,
OTULINL, OTX1, OTX2, OVCA2, OVOL1, OVOL2, OXA1L, OXCT1, OXLD1, OXNAD1, OXR1, OXSM, OXSR1, OXTR, P2RX4, P2RX6, P2RX7, P2RY10, P2RY11, P2RY2, P2RY6, P3H1, P3H2, P3H3, P3H4,
P4HA1, P4HA2, P4HA3, P4HB, P4HTM, PA2G4, PAAF1, PAAT, PABIR1, PABIR2, PABIR3, PABPC1, PABPC1L, PABPC4, PABPC4L, PABPC5, PABPN1, PACC1, PACRG, PACRGL, PACS1, PACS2, PACSIN1, PACSIN2, PACSIN3,
PADI2, PADI3, PAF1, PAFAH1B1, PAFAH1B2, PAFAH1B3, PAFAH2, PAG1, PAGR1, PAH, PAICS, PAIP1, PAIP2, PAIP2B, PAK1, PAK1IP1, PAK2, PAK3, PAK4, PAK5, PAK6, PALB2, PALD1, PALLD, PALM2AKAP2,
PALM3, PALMD, PALS1, PALS2, PAM, PAM16, PAN2, PAN3, PANK1, PANK2, PANK3, PANK4, PANO1, PANX1, PANX2, PAOX, PAPLN, PAPOLA, PAPOLB, PAPOLG, PAPPA, PAPPA2, PAPSS1, PAPSS2, PAQR3,
PAQR4, PAQR5, PAQR8, PAQR9, PARD3, PARD3B, PARD6A, PARD6B, PARG, PARK7, PARL, PARM1, PARN, PARP1, PARP10, PARP11, PARP12, PARP14, PARP15, PARP16, PARP2, PARP3, PARP4, PARP6, PARP8,
PARP9, PARPBP, PARS2, PARVA, PARVB, PARVG, PASK, PATJ, PATL1, PATL2, PATZ1, PAWR, PAX2, PAX3, PAX5, PAX6, PAX7, PAX9, PAXBP1, PAXIP1, PAXX, PBDC1, PBK, PBLD, PBRM1,
PBX1, PBX2, PBX3, PBX4, PBXIP1, PC, PCBD1, PCBD2, PCBP1, PCBP2, PCBP3, PCBP4, PCCA, PCCB, PCDH1, PCDH10, PCDH15, PCDH17, PCDH18, PCDH19, PCDH7, PCDH8, PCDH9, PCDHA1, PCDHA4,
PCDHA5, PCDHAC1, PCDHAC2, PCDHB1, PCDHB10, PCDHB2, PCDHB6, PCDHB8, PCDHB9, PCDHGA10, PCDHGB1, PCDHGB4, PCDHGB5, PCDHGC3, PCDHGC4, PCED1A, PCED1B, PCF11, PCGF1, PCGF2, PCGF3, PCGF5, PCGF6, PCID2, PCIF1,
PCK2, PCLAF, PCLO, PCM1, PCMT1, PCMTD1, PCMTD2, PCNA, PCNP, PCNT, PCNX1, PCNX2, PCNX3, PCNX4, PCOLCE, PCOLCE2, PCP4L1, PCSK1, PCSK2, PCSK4, PCSK5, PCSK6, PCSK7, PCSK9, PCTP,
PCYOX1, PCYOX1L, PCYT1A, PCYT1B, PCYT2, PDAP1, PDCD1, PDCD10, PDCD11, PDCD2, PDCD2L, PDCD4, PDCD5, PDCD6, PDCD6IP, PDCD7, PDCL, PDCL3, PDE10A, PDE11A, PDE12, PDE1B, PDE1C, PDE2A, PDE3A,
PDE3B, PDE4A, PDE4B, PDE4C, PDE4D, PDE4DIP, PDE5A, PDE6B, PDE6D, PDE6G, PDE7A, PDE7B, PDE8A, PDE9A, PDF, PDGFA, PDGFB, PDGFC, PDGFRA, PDGFRB, PDGFRL, PDHA1, PDHB, PDHX, PDIA3,
PDIA4, PDIA5, PDIA6, PDIK1L, PDK1, PDK2, PDK3, PDK4, PDLIM1, PDLIM2, PDLIM3, PDLIM4, PDLIM5, PDLIM7, PDP1, PDP2, PDPK1, PDPN, PDPR, PDRG1, PDS5A, PDS5B, PDSS1, PDSS2, PDX1,
PDXDC1, PDXK, PDXP, PDZD11, PDZD2, PDZD7, PDZD8, PDZK1, PDZRN3, PDZRN4, PEA15, PEAK1, PEAK3, PEAR1, PEBP1, PEBP4, PECR, PEDS1, PEDS1-UBE2V1, PEF1, PEG10, PELI1, PELI2, PELI3, PELO,
PELP1, PEMT, PEPD, PER1, PER2, PER3, PERM1, PERP, PES1, PET100, PET117, PEX1, PEX10, PEX11A, PEX11B, PEX11G, PEX12, PEX13, PEX14, PEX16, PEX19, PEX2, PEX26, PEX3, PEX39,
PEX5, PEX5L, PEX6, PEX7, PFAS, PFDN1, PFDN2, PFDN4, PFDN5, PFDN6, PFKFB2, PFKFB3, PFKFB4, PFKL, PFKM, PFKP, PFN1, PFN2, PFN3, PFN4, PGAM1, PGAM5, PGAP1, PGAP2, PGAP3,
PGAP4, PGAP6, PGBD1, PGBD2, PGBD3, PGBD4, PGBD5, PGC, PGCKA1, PGD, PGF, PGGHG, PGGT1B, PGK1, PGLS, PGLYRP2, PGM1, PGM2, PGM2L1, PGM3, PGP, PGPEP1, PGPEP1L, PGR, PGRMC1,
PGRMC2, PGS1, PHACTR1, PHACTR2, PHACTR4, PHAF1, PHAX, PHB1, PHB2, PHC1, PHC2, PHC3, PHETA1, PHETA2, PHF1, PHF10, PHF11, PHF12, PHF13, PHF14, PHF19, PHF2, PHF20, PHF20L1, PHF21A,
PHF21B, PHF23, PHF3, PHF5A, PHF6, PHF7, PHF8, PHGDH, PHIP, PHKA1, PHKA2, PHKB, PHKG2, PHLDA1, PHLDA2, PHLDA3, PHLDB1, PHLDB2, PHLDB3, PHLPP1, PHLPP2, PHOSPHO1, PHOSPHO2, PHOX2A, PHOX2B,
PHPT1, PHRF1, PHTF1, PHTF2, PHYH, PHYHD1, PHYHIP, PHYHIPL, PHYKPL, PI4K2A, PI4K2B, PI4KA, PI4KB, PIANP, PIAS1, PIAS2, PIAS3, PIAS4, PIBF1, PICALM, PICK1, PIDD1, PIERCE1, PIERCE2, PIEZO1,
PIEZO2, PIF1, PIGA, PIGB, PIGBOS1, PIGC, PIGF, PIGG, PIGH, PIGK, PIGL, PIGM, PIGN, PIGO, PIGP, PIGQ, PIGS, PIGT, PIGU, PIGV, PIGW, PIGX, PIGZ, PIH1D1, PIH1D2,
PIK3AP1, PIK3C2A, PIK3C2B, PIK3C3, PIK3CA, PIK3CB, PIK3CD, PIK3IP1, PIK3R1, PIK3R3, PIK3R4, PIK3R5, PIKFYVE, PIM1, PIM2, PIM3, PIMREG, PIN1, PIN4, PINK1, PINLYP, PINX1, PIP, PIP4K2A, PIP4K2B,
PIP4K2C, PIP4P1, PIP4P2, PIP5K1A, PIP5K1B, PIP5KL1, PIPOX, PIR, PISD, PITHD1, PITPNA, PITPNB, PITPNC1, PITPNM1, PITPNM2, PITRM1, PITX1, PITX2, PITX3, PIWIL4, PJA1, PJA2, PJVK, PKD1, PKD1L2,
PKD2, PKD2L2, PKDCC, PKHD1L1, PKIA, PKIB, PKIG, PKM, PKMYT1, PKN1, PKN2, PKN3, PKNOX1, PKNOX2, PKP1, PKP2, PKP3, PKP4, PLA2G12A, PLA2G15, PLA2G3, PLA2G4A, PLA2G4B, PLA2G4C, PLA2G4F,
PLA2G6, PLA2G7, PLA2R1, PLAA, PLAAT1, PLAAT3, PLAAT5, PLAC8, PLAC9, PLAG1, PLAGL1, PLAGL2, PLAT, PLAU, PLAUR, PLBD1, PLBD2, PLCB1, PLCB2, PLCB3, PLCB4, PLCD1, PLCD3, PLCD4, PLCG1,
PLCG2, PLCH1, PLCL1, PLCL2, PLCXD1, PLCXD2, PLD1, PLD2, PLD3, PLD5, PLD6, PLEC, PLEK2, PLEKHA1, PLEKHA2, PLEKHA3, PLEKHA4, PLEKHA5, PLEKHA6, PLEKHA7, PLEKHA8, PLEKHB1, PLEKHB2, PLEKHF1, PLEKHF2,
PLEKHG2, PLEKHG3, PLEKHG4, PLEKHG4B, PLEKHG5, PLEKHH1, PLEKHH2, PLEKHH3, PLEKHJ1, PLEKHM1, PLEKHM2, PLEKHM3, PLEKHN1, PLEKHO1, PLEKHO2, PLGRKT, PLIN2, PLIN3, PLIN5, PLK1, PLK2, PLK3, PLK4, PLK5, PLLP,
PLOD1, PLOD2, PLOD3, PLP2, PLPBP, PLPP1, PLPP2, PLPP3, PLPP4, PLPP5, PLPP6, PLPPR1, PLPPR2, PLPPR3, PLPPR5, PLRG1, PLS1, PLS3, PLSCR1, PLSCR2, PLSCR3, PLSCR4, PLTP, PLXDC1, PLXDC2,
PLXNA2, PLXNA4, PLXNB1, PLXNB2, PLXNB3, PLXNC1, PLXND1, PM20D1, PM20D2, PMAIP1, PMCH, PMEL, PMEPA1, PMF1, PML, PMM1, PMM2, PMP22, PMPCA, PMPCB, PMS1, PMS2, PMVK, PNCK, PNISR,
PNKD, PNKP, PNLDC1, PNMA1, PNMA2, PNMA8A, PNMA8C, PNMT, PNN, PNO1, PNP, PNPLA1, PNPLA2, PNPLA3, PNPLA4, PNPLA5, PNPLA6, PNPLA7, PNPLA8, PNPO, PNPT1, PNRC1, PNRC2, POC1A, POC1B,
POC1B-GALNT4, POC5, PODNL1, PODXL, PODXL2, POF1B, POFUT1, POFUT2, POFUT3, POFUT4, POGK, POGLUT1, POGLUT2, POGLUT3, POGZ, POLA1, POLA2, POLB, POLD1, POLD2, POLD3, POLD4, POLDIP2, POLDIP3, POLE,
POLE2, POLE3, POLE4, POLG, POLG2, POLH, POLI, POLK, POLL, POLM, POLN, POLQ, POLR1A, POLR1B, POLR1C, POLR1D, POLR1E, POLR1F, POLR1G, POLR1H, POLR2A, POLR2B, POLR2C, POLR2D, POLR2E,
POLR2F, POLR2G, POLR2H, POLR2I, POLR2J, POLR2J3, POLR2K, POLR2L, POLR2M, POLR3A, POLR3B, POLR3C, POLR3D, POLR3E, POLR3F, POLR3G, POLR3GL, POLR3H, POLR3K, POLRMT, POM121, POM121C, POM121L2, POMC, POMGNT1,
POMGNT2, POMK, POMP, POMT1, POMT2, POMZP3, PON1, PON2, PON3, POP1, POP4, POP5, POP7, POPDC1, POPDC3, POR, PORCN, POT1, POU2AF1, POU2AF3, POU2F1, POU2F2, POU2F3, POU3F1, POU3F2,
POU3F3, POU4F1, POU4F3, POU5F1B, POU6F1, POU6F2, PPA1, PPA2, PPAN, PPARD, PPARG, PPARGC1A, PPARGC1B, PPAT, PPCDC, PPCS, PPDPF, PPEF1, PPFIA1, PPFIA3, PPFIA4, PPFIBP1, PPFIBP2, PPHLN1, PPIA,
PPIB, PPIC, PPID, PPIE, PPIF, PPIG, PPIH, PPIL1, PPIL2, PPIL3, PPIL4, PPIL6, PPIP5K2, PPL, PPM1A, PPM1B, PPM1D, PPM1E, PPM1F, PPM1G, PPM1H, PPM1J, PPM1K, PPM1L, PPM1M,
PPM1N, PPME1, PPOX, PPP1CA, PPP1CB, PPP1CC, PPP1R10, PPP1R11, PPP1R12A, PPP1R12B, PPP1R12C, PPP1R13B, PPP1R13L, PPP1R14A, PPP1R14B, PPP1R14C, PPP1R15A, PPP1R15B, PPP1R16A, PPP1R16B, PPP1R17, PPP1R18, PPP1R1B, PPP1R2, PPP1R21,
PPP1R26, PPP1R27, PPP1R35, PPP1R36, PPP1R37, PPP1R3B, PPP1R3C, PPP1R3D, PPP1R3E, PPP1R3F, PPP1R42, PPP1R7, PPP1R8, PPP1R9A, PPP1R9B, PPP2CA, PPP2CB, PPP2R1A, PPP2R1B, PPP2R2A, PPP2R2B, PPP2R2C, PPP2R2D, PPP2R3A, PPP2R3B,
PPP2R3C, PPP2R5A, PPP2R5B, PPP2R5C, PPP2R5D, PPP2R5E, PPP3CA, PPP3CB, PPP3CC, PPP3R1, PPP4C, PPP4R1, PPP4R2, PPP4R3A, PPP4R3B, PPP4R4, PPP5C, PPP5D1P, PPP6C, PPP6R1, PPP6R2, PPP6R3, PPRC1, PPT1, PPT2,
PPTC7, PPWD1, PQBP1, PRAC2, PRADC1, PRAF2, PRAG1, PRAME, PRC1, PRCC, PRCP, PRDM1, PRDM10, PRDM11, PRDM12, PRDM14, PRDM15, PRDM16, PRDM2, PRDM4, PRDM5, PRDM6, PRDM8, PRDM9, PRDX1,
PRDX2, PRDX3, PRDX4, PRDX5, PRDX6, PREB, PRELID1, PRELID2, PRELID3A, PRELID3B, PREP, PREPL, PREX1, PREX2, PRH1, PRICKLE1, PRICKLE2, PRICKLE3, PRICKLE4, PRIM1, PRIM2, PRIMA1, PRIMPOL, PRKAA1, PRKAA2,
PRKAB1, PRKAB2, PRKACA, PRKACB, PRKAG1, PRKAG2, PRKAR1A, PRKAR1B, PRKAR2A, PRKAR2B, PRKCA, PRKCB, PRKCD, PRKCE, PRKCG, PRKCH, PRKCI, PRKCQ, PRKCSH, PRKCZ, PRKD1, PRKD2, PRKD3, PRKDC, PRKG1,
PRKG2, PRKN, PRKRA, PRKRIP1, PRLHR, PRLR, PRMT1, PRMT2, PRMT2IP, PRMT3, PRMT5, PRMT6, PRMT7, PRMT9, PRNP, PROB1, PROCA1, PROCR, PROK2, PROKR1, PROM1, PROM2, PRORP, PROS1, PROSER1,
PROSER2, PROSER3, PROX1, PROZ, PRP4K, PRPF18, PRPF19, PRPF3, PRPF31, PRPF38A, PRPF38B, PRPF39, PRPF4, PRPF40A, PRPF40B, PRPF6, PRPF8, PRPH, PRPS1, PRPS2, PRPSAP1, PRPSAP2, PRR11, PRR12, PRR13,
PRR14, PRR14L, PRR15, PRR15L, PRR16, PRR18, PRR19, PRR29, PRR3, PRR34, PRR36, PRR4, PRR5, PRR5-ARHGAP8, PRR5L, PRR7, PRRC1, PRRC2A, PRRC2B, PRRC2C, PRRG1, PRRG2, PRRG4, PRRT1, PRRT1B,
PRRT2, PRRT3, PRRT4, PRSS1, PRSS12, PRSS16, PRSS2, PRSS22, PRSS23, PRSS27, PRSS35, PRSS45P, PRSS50, PRSS51, PRSS56, PRSS8, PRTFDC1, PRTG, PRTN3, PRUNE1, PRUNE2, PRXL2A, PRXL2B, PRXL2C, PSAP,
PSAT1, PSCA, PSD2, PSD3, PSD4, PSEN1, PSEN2, PSENEN, PSIP1, PSKH1, PSKH2, PSMA1, PSMA2, PSMA3, PSMA4, PSMA5, PSMA6, PSMA7, PSMB1, PSMB10, PSMB3, PSMB4, PSMB5, PSMB6, PSMB7,
PSMB8, PSMB9, PSMC1, PSMC2, PSMC3, PSMC3IP, PSMC4, PSMC5, PSMC6, PSMD1, PSMD10, PSMD11, PSMD12, PSMD13, PSMD14, PSMD2, PSMD3, PSMD4, PSMD5, PSMD6, PSMD7, PSMD8, PSMD9, PSME1, PSME2,
PSME3, PSME3IP1, PSME4, PSMF1, PSMG1, PSMG2, PSMG3, PSMG4, PSPC1, PSPH, PSRC1, PSTK, PSTPIP2, PTAR1, PTBP1, PTBP2, PTBP3, PTCD1, PTCD2, PTCD3, PTCH1, PTCH2, PTCHD1, PTDSS1, PTDSS2,
PTEN, PTER, PTF1A, PTGDR, PTGDS, PTGER1, PTGER2, PTGER3, PTGER4, PTGES, PTGES2, PTGES3, PTGES3L, PTGFR, PTGFRN, PTGIS, PTGR1, PTGR2, PTGR3, PTGS1, PTGS2, PTH1R, PTH2, PTH2R, PTHLH,
PTK2, PTK2B, PTK6, PTK7, PTMA, PTMS, PTOV1, PTP4A1, PTP4A2, PTP4A3, PTPA, PTPDC1, PTPMT1, PTPN1, PTPN11, PTPN12, PTPN13, PTPN14, PTPN18, PTPN2, PTPN21, PTPN23, PTPN3, PTPN4, PTPN5,
PTPN6, PTPN9, PTPRA, PTPRB, PTPRD, PTPRE, PTPRF, PTPRG, PTPRJ, PTPRK, PTPRM, PTPRN, PTPRO, PTPRR, PTPRS, PTPRU, PTPRZ1, PTRH1, PTRH2, PTRHD1, PTS, PTTG1, PTTG1IP, PUDP, PUF60,
PUM1, PUM2, PUM3, PURA, PURB, PURG, PUS1, PUS10, PUS3, PUS7, PUS7L, PUSL1, PVALB, PVR, PWP1, PWWP2A, PWWP2B, PWWP3A, PWWP3B, PXDC1, PXDN, PXDNL, PXK, PXMP2, PXMP4,
PXN, PXT1, PXYLP1, PYCR1, PYCR2, PYCR3, PYGB, PYGL, PYGO1, PYGO2, PYM1, PYROXD1, PYROXD2, PYURF, QARS1, QDPR, QKI, QNG1, QPCT, QPCTL, QPRT, QRFP, QRFPR, QRICH1, QRSL1,
QSER1, QSOX1, QSOX2, QTGAL, QTMAN, QTRT1, QTRT2, R3HCC1, R3HCC1L, R3HDM1, R3HDM2, R3HDM4, RAB10, RAB11A, RAB11B, RAB11FIP1, RAB11FIP2, RAB11FIP3, RAB11FIP4, RAB11FIP5, RAB12, RAB14, RAB15, RAB17, RAB18,
RAB19, RAB1A, RAB1B, RAB20, RAB21, RAB22A, RAB23, RAB24, RAB25, RAB26, RAB27A, RAB27B, RAB28, RAB29, RAB2A, RAB2B, RAB30, RAB31, RAB32, RAB33B, RAB34, RAB35, RAB36, RAB37, RAB38,
RAB39A, RAB39B, RAB3A, RAB3B, RAB3C, RAB3D, RAB3GAP1, RAB3GAP2, RAB3IL1, RAB3IP, RAB40A, RAB40B, RAB40C, RAB43, RAB4A, RAB4B, RAB5A, RAB5B, RAB5C, RAB5IF, RAB6A, RAB6B, RAB6D, RAB7A, RAB8A,
RAB8B, RAB9A, RAB9B, RABAC1, RABEP1, RABEP2, RABEPK, RABGAP1, RABGAP1L, RABGEF1, RABGGTA, RABGGTB, RABIF, RABL2A, RABL2B, RABL3, RABL6, RAC1, RAC2, RAC3, RACGAP1, RACK1, RAD1, RAD17, RAD18,
RAD21, RAD21L1, RAD23A, RAD23B, RAD50, RAD51, RAD51AP1, RAD51AP2, RAD51B, RAD51C, RAD51D, RAD52, RAD54B, RAD54L, RAD9A, RAD9B, RADIL, RADX, RAE1, RAET1E, RAET1G, RAF1, RAG1, RAI1, RAI14,
RAI2, RALA, RALB, RALBP1, RALGAPA1, RALGAPA2, RALGAPB, RALGDS, RALGPS1, RALGPS2, RALY, RALYL, RAMAC, RAMP2, RAN, RANBP1, RANBP10, RANBP17, RANBP2, RANBP3, RANBP3L, RANBP6, RANBP9, RANGAP1, RANGRF,
RAP1A, RAP1B, RAP1GAP, RAP1GAP2, RAP1GDS1, RAP2A, RAP2B, RAP2C, RAPGEF1, RAPGEF2, RAPGEF3, RAPGEF5, RAPGEF6, RAPGEFL1, RAPH1, RARA, RARB, RARG, RARRES1, RARRES2, RARS1, RARS2, RASA1, RASA2, RASAL1,
RASAL2, RASAL3, RASD1, RASD2, RASEF, RASGEF1A, RASGEF1B, RASGEF1C, RASGRF1, RASGRP1, RASGRP2, RASGRP3, RASIP1, RASL10A, RASL10B, RASL11A, RASL11B, RASL12, RASSF1, RASSF10, RASSF2, RASSF3, RASSF4, RASSF5, RASSF6,
RASSF7, RASSF8, RAVER1, RAVER2, RAX, RB1, RB1CC1, RBAK, RBAK-RBAKDN, RBBP4, RBBP5, RBBP6, RBBP7, RBBP8, RBBP8NL, RBBP9, RBCK1, RBFA, RBFOX2, RBFOX3, RBIS, RBKS, RBL1, RBL2, RBM10,
RBM11, RBM12, RBM12B, RBM14, RBM15, RBM15B, RBM17, RBM18, RBM19, RBM20, RBM22, RBM23, RBM24, RBM25, RBM26, RBM27, RBM28, RBM3, RBM33, RBM34, RBM38, RBM39, RBM4, RBM41, RBM42,
RBM43, RBM45, RBM46, RBM47, RBM48, RBM4B, RBM5, RBM6, RBM7, RBM8A, RBMS1, RBMS2, RBMS3, RBMX, RBMX2, RBMXL1, RBP1, RBP5, RBP7, RBPJ, RBPJL, RBPMS, RBSN, RBX1, RC3H1,
RC3H2, RCAN1, RCAN2, RCAN3, RCBTB1, RCBTB2, RCC1, RCC1L, RCC2, RCCD1, RCE1, RCHY1, RCL1, RCN1, RCN2, RCOR1, RCOR2, RCOR3, RDH10, RDH11, RDH12, RDH13, RDH14, RDH5, RDM1,
RDX, REC8, RECK, RECQL, RECQL4, RECQL5, REEP1, REEP2, REEP3, REEP4, REEP5, REEP6, REG1B, REL, RELA, RELCH, RELL1, RELL2, RELN, RELT, REPIN1, REPS1, REPS2, RER1, RERE,
RERG, RESF1, RESP18, REST, RETNLB, RETREG1, RETREG2, RETREG3, RETSAT, REV1, REV3L, REX1BD, REXO1, REXO2, REXO4, REXO5, RFC1, RFC2, RFC3, RFC4, RFC5, RFESD, RFFL, RFK, RFLNA,
RFNG, RFPL2, RFT1, RFTN1, RFWD3, RFX1, RFX2, RFX3, RFX4, RFX5, RFX6, RFX7, RFX8, RFXANK, RFXAP, RGCC, RGL1, RGL2, RGL3, RGMA, RGMB, RGN, RGP1, RGPD8, RGS10,
RGS11, RGS12, RGS14, RGS16, RGS17, RGS19, RGS2, RGS20, RGS3, RGS4, RGS5, RGS6, RGS7, RGS7BP, RGS8, RGS9, RGS9BP, RGSL1, RHBDD1, RHBDD2, RHBDD3, RHBDF1, RHBDF2, RHBDL1, RHBDL2,
RHBG, RHCE, RHEB, RHEBL1, RHEX, RHNO1, RHOA, RHOB, RHOBTB1, RHOBTB2, RHOBTB3, RHOC, RHOD, RHOF, RHOG, RHOH, RHOJ, RHOQ, RHOT1, RHOT2, RHOU, RHOV, RHPN1, RHPN2, RIBC1,
RIBC2, RIC1, RIC8A, RIC8B, RICTOR, RIDA, RIF1, RIGI, RIIAD1, RILP, RILPL1, RILPL2, RIMKLA, RIMKLB, RIMOC1, RIMS1, RIMS2, RIMS3, RIMS4, RIN1, RIN3, RING1, RINL, RINT1, RIOK1,
RIOK2, RIOK3, RIOX1, RIOX2, RIPK1, RIPK2, RIPK3, RIPK4, RIPOR1, RIPOR2, RIPPLY1, RIPPLY2, RIPPLY3, RIT1, RITA1, RLF, RLIG1, RLIM, RLN1, RMC1, RMDN1, RMDN2, RMDN3, RMI1, RMI2,
RMND1, RMND5A, RMND5B, RMP64, RNASE4, RNASEH1, RNASEH2A, RNASEH2B, RNASEH2C, RNASEK, RNASEK-C17orf49, RNASEL, RNASET2, RND1, RND2, RND3, RNF10, RNF103, RNF11, RNF111, RNF113A, RNF114, RNF115, RNF121, RNF122,
RNF123, RNF125, RNF126, RNF128, RNF13, RNF130, RNF135, RNF138, RNF139, RNF14, RNF141, RNF144A, RNF144B, RNF145, RNF146, RNF149, RNF150, RNF152, RNF157, RNF166, RNF167, RNF168, RNF169, RNF170, RNF175,
RNF180, RNF181, RNF182, RNF183, RNF185, RNF186, RNF187, RNF19A, RNF19B, RNF2, RNF20, RNF207, RNF212, RNF212B, RNF213, RNF214, RNF215, RNF216, RNF217, RNF220, RNF222, RNF223, RNF225, RNF24, RNF25,
RNF26, RNF31, RNF32, RNF34, RNF38, RNF39, RNF4, RNF40, RNF41, RNF43, RNF44, RNF5, RNF6, RNF7, RNF8, RNFT1, RNFT2, RNGTT, RNH1, RNMT, RNPC3, RNPEP, RNPEPL1, RNPS1, RO60,
ROBO1, ROBO2, ROBO3, ROBO4, ROCK1, ROCK2, ROGDI, ROM1, ROMO1, ROPN1L, ROR1, ROR2, RORA, RORB, RORC, RP1, RP2, RP9, RPA1, RPA2, RPA3, RPAIN, RPAP1, RPAP2, RPAP3,
RPE, RPF1, RPF2, RPGR, RPGRIP1, RPGRIP1L, RPH3AL, RPIA, RPL10, RPL10A, RPL10L, RPL11, RPL12, RPL13, RPL13A, RPL14, RPL15, RPL17, RPL17-C18orf32, RPL18, RPL18A, RPL19, RPL21, RPL22, RPL22L1,
RPL23, RPL23A, RPL24, RPL26, RPL26L1, RPL27, RPL27A, RPL28, RPL29, RPL3, RPL30, RPL31, RPL32, RPL34, RPL35, RPL35A, RPL36, RPL36A, RPL36A-HNRNPH2, RPL36AL, RPL37, RPL37A, RPL38, RPL39, RPL39L,
RPL3L, RPL4, RPL41, RPL5, RPL6, RPL7, RPL7A, RPL7L1, RPL8, RPL9, RPLP0, RPLP1, RPLP2, RPN1, RPN2, RPP14, RPP21, RPP25L, RPP30, RPP38, RPP40, RPRD1A, RPRD1B, RPRD2, RPRM,
RPRML, RPS10, RPS10-NUDT3, RPS11, RPS12, RPS13, RPS14, RPS15, RPS15A, RPS16, RPS17, RPS18, RPS19, RPS19BP1, RPS2, RPS20, RPS21, RPS23, RPS24, RPS25, RPS26, RPS27, RPS27A, RPS27L, RPS28,
RPS29, RPS3, RPS3A, RPS4X, RPS5, RPS6, RPS6KA1, RPS6KA2, RPS6KA3, RPS6KA4, RPS6KA5, RPS6KA6, RPS6KB1, RPS6KB2, RPS6KC1, RPS6KL1, RPS7, RPS8, RPS9, RPSA, RPTOR, RPUSD1, RPUSD2, RPUSD3, RPUSD4,
RRAD, RRAGA, RRAGB, RRAGC, RRAGD, RRAS, RRAS2, RRBP1, RREB1, RRM1, RRM2, RRM2B, RRN3, RRP1, RRP12, RRP15, RRP1B, RRP36, RRP7A, RRP8, RRP9, RRS1, RSAD1, RSAD2, RSBN1,
RSBN1L, RSF1, RSL1D1, RSL24D1, RSPH1, RSPH14, RSPH3, RSPH4A, RSPH6A, RSPO2, RSPO3, RSPRY1, RSRC1, RSRC2, RSRP1, RSU1, RTBDN, RTCA, RTCB, RTEL1, RTEL1-TNFRSF6B, RTF1, RTF2, RTKN, RTKN2,
RTL10, RTL5, RTL6, RTL8A, RTL8B, RTL8C, RTN1, RTN2, RTN3, RTN4, RTN4IP1, RTN4R, RTN4RL1, RTN4RL2, RTRAF, RTTN, RUBCN, RUBCNL, RUFY1, RUFY2, RUFY3, RUFY4, RUMY1, RUMY2, RUNDC1,
RUNDC3A, RUNDC3B, RUNX1, RUNX1T1, RUNX2, RUNX3, RUSC1, RUSC2, RUSF1, RUVBL1, RUVBL2, RWDD1, RWDD2A, RWDD2B, RWDD3, RWDD4, RXFP1, RXFP3, RXFP4, RXRA, RXRB, RXRG, RXYLT1, RYBP, RYK,
RYR2, RYR3, S100A1, S100A10, S100A11, S100A13, S100A14, S100A16, S100A2, S100A4, S100A6, S100P, S100PBP, S100Z, S1PR1, S1PR2, S1PR3, S1PR5, SAAL1, SAC3D1, SACK1A, SACK1B, SACK1D, SACK1E, SACK1F,
SACK1G, SACK1H, SACM1L, SACS, SAE1, SAFB, SAFB2, SALL1, SALL2, SALL3, SALL4, SAMD10, SAMD11, SAMD12, SAMD13, SAMD14, SAMD15, SAMD3, SAMD4A, SAMD4B, SAMD5, SAMD8, SAMM50, SAMTOR, SANBR,
SAP130, SAP18, SAP30, SAP30BP, SAP30L, SAPCD2, SAR1A, SAR1B, SARAF, SARDH, SARNP, SARS1, SARS2, SART1, SART3, SASH1, SASS6, SAT1, SAT2, SATB1, SATB2, SAV1, SAXO1, SAXO2, SAXO4,
SAXO5, SAXO6, SAYSD1, SBDS, SBF1, SBF2, SBK1, SBNO1, SBNO2, SC5D, SCAF1, SCAF11, SCAF4, SCAF8, SCAI, SCAMP1, SCAMP2, SCAMP3, SCAMP4, SCAMP5, SCAND1, SCAND3, SCAP, SCAPER, SCARA5,
SCARB1, SCARB2, SCARF2, SCCPDH, SCD, SCD5, SCFD1, SCFD2, SCG2, SCG3, SCG5, SCGB1D2, SCGB3A1, SCGB3A2, SCGN, SCHIP1, SCIN, SCLT1, SCLY, SCMH1, SCML1, SCN1A, SCN1B, SCN3B, SCN4A,
SCN4B, SCN5A, SCN8A, SCN9A, SCNM1, SCNN1A, SCNN1B, SCO1, SCO2, SCOC, SCP2, SCP2D1, SCPEP1, SCRIB, SCRN1, SCRN2, SCRN3, SCUBE1, SCUBE2, SCUBE3, SCYGR3, SCYGR4, SCYL1, SCYL2, SCYL3,
SDAD1, SDC1, SDC2, SDC3, SDC4, SDCBP, SDCCAG8, SDE2, SDF2, SDF2L1, SDF4, SDHA, SDHAF1, SDHAF2, SDHAF3, SDHAF4, SDHB, SDHC, SDHD, SDK1, SDK2, SDR16C5, SDR39U1, SDSL, SEC11A,
SEC11C, SEC13, SEC14L1, SEC14L2, SEC14L5, SEC16A, SEC16B, SEC22A, SEC22B, SEC22C, SEC23A, SEC23B, SEC23IP, SEC24A, SEC24B, SEC24C, SEC24D, SEC31A, SEC31B, SEC61A1, SEC61A2, SEC61B, SEC61G, SEC62, SEC63,
SECISBP2, SECISBP2L, SEH1L, SEL1L, SEL1L2, SEL1L3, SELENBP1, SELENOF, SELENOH, SELENOI, SELENOK, SELENOM, SELENON, SELENOO, SELENOP, SELENOS, SELENOT, SELENOV, SELENOW, SELL, SEM1, SEMA3A, SEMA3B, SEMA3C, SEMA3D,
SEMA3E, SEMA3F, SEMA3G, SEMA4A, SEMA4B, SEMA4C, SEMA4D, SEMA4F, SEMA5A, SEMA5B, SEMA6A, SEMA6C, SEMA6D, SEMA7A, SENP1, SENP2, SENP3, SENP5, SENP6, SENP7, SENP8, SEPHS1, SEPSECS, SEPTIN1, SEPTIN10,
SEPTIN11, SEPTIN2, SEPTIN4, SEPTIN5, SEPTIN6, SEPTIN7, SEPTIN8, SEPTIN9, SERAC1, SERBP1, SERF2, SERGEF, SERHL2, SERINC1, SERINC2, SERINC3, SERINC4, SERINC5, SERP1, SERPINA1, SERPINA11, SERPINA6, SERPINB1, SERPINB3, SERPINB5,
SERPINB6, SERPINB8, SERPINB9, SERPINE1, SERPINE2, SERPINF1, SERPING1, SERPINH1, SERPINI1, SERTAD1, SERTAD2, SERTAD3, SERTAD4, SESN1, SESN2, SESN3, SESTD1, SET, SETBP1, SETD1A, SETD1B, SETD2, SETD3, SETD4, SETD5,
SETD6, SETD7, SETD9, SETDB1, SETDB2, SETMAR, SETX, SEZ6, SEZ6L, SEZ6L2, SF1, SF3A1, SF3A2, SF3A3, SF3B1, SF3B2, SF3B3, SF3B4, SF3B5, SF3B6, SFI1, SFMBT1, SFMBT2, SFN, SFPQ,
SFR1, SFRP1, SFRP2, SFSWAP, SFT2D1, SFT2D2, SFT2D3, SFTA2, SFTA3, SFTPC, SFXN1, SFXN2, SFXN3, SFXN4, SFXN5, SGCB, SGCE, SGF29, SGIP1, SGK1, SGK3, SGMS1, SGMS2, SGO1, SGO2,
SGPL1, SGPP1, SGPP2, SGSH, SGSM1, SGSM2, SGSM3, SGTA, SGTB, SH2B1, SH2B2, SH2B3, SH2D2A, SH2D3A, SH2D3C, SH2D4A, SH2D4B, SH2D5, SH2D6, SH2D7, SH3BGR, SH3BGRL, SH3BGRL2, SH3BGRL3, SH3BP1,
SH3BP2, SH3BP4, SH3BP5, SH3BP5L, SH3D19, SH3GL1, SH3GL2, SH3GL3, SH3GLB1, SH3GLB2, SH3KBP1, SH3PXD2A, SH3PXD2B, SH3RF1, SH3RF2, SH3RF3, SH3TC1, SH3TC2, SH3YL1, SHANK2, SHANK3, SHARPIN, SHB, SHBG, SHC1,
SHC4, SHCBP1, SHE, SHF, SHH, SHISA2, SHISA3, SHISA4, SHISA5, SHISA8, SHISAL2A, SHISAL2B, SHKBP1, SHLD1, SHLD2, SHLD3, SHMT1, SHMT2, SHOC2, SHOX, SHOX2, SHPK, SHPRH, SHQ1, SHROOM1,
SHROOM3, SHROOM4, SHTN1, SIAE, SIAH1, SIAH2, SIDT1, SIDT2, SIGIRR, SIGLEC15, SIGMAR1, SIK2, SIK3, SIKE1, SIL1, SIM1, SIM2, SIN3A, SIN3B, SINHCAF, SIPA1, SIPA1L1, SIPA1L2, SIPA1L3, SIRAL1,
SIRAL2, SIRPA, SIRPG, SIRT1, SIRT2, SIRT3, SIRT4, SIRT5, SIRT6, SIRT7, SIVA1, SIX1, SIX2, SIX3, SIX4, SIX5, SKA1, SKA2, SKA3, SKAP1, SKAP2, SKI, SKIC2, SKIC3, SKIC8,
SKIDA1, SKIL, SKOR1, SKOR2, SKP1, SKP2, SLA, SLAIN1, SLAIN2, SLBP, SLC10A3, SLC10A7, SLC11A2, SLC12A1, SLC12A2, SLC12A4, SLC12A5, SLC12A6, SLC12A7, SLC12A8, SLC12A9, SLC13A3, SLC13A4, SLC13A5, SLC15A1
